Organism: Homo sapiens
Source: miEAA, NPInter mature

microRNAs (1):
- hsa-miR-106a-3p

microRNA set: AC006378.3
